# negative regulation of CD8-positive, alpha-beta T cell activation

Organism: Bos taurus
Source: Gene Ontology annotations
Aspect: biological process
Evidence codes: IEA electronic annotation; ISS sequence or structural similarity

Any process that stops, prevents or reduces the frequency, rate or extent of CD8-positive, alpha-beta T cell activation.

Genes annotated directly (2):
- DAPL1 (death associated protein like 1): involved in, ISS
- CD274 (CD274 molecule): involved in, IEA

Further genes annotated to more specific terms (2):
- SOCS1 (suppressor of cytokine signaling 1)
- VSIR (V-set immunoregulatory receptor)

Identifier: GO:2001186
Parent terms: is a negative regulation of alpha-beta T cell activation; is a regulation of CD8-positive, alpha-beta T cell activation
Regulates: negatively regulates CD8-positive, alpha-beta T cell activation
Child terms with annotated genes: negative regulation of CD8-positive, alpha-beta T cell differentiation (1); negative regulation of CD8-positive, alpha-beta T cell proliferation (1)
